phosphatidylinositol 3-kinase complex, class III
Canis lupus familiaris, Gene Ontology annotations

A phosphatidylinositol 3-kinase complex that contains a catalytic class III phosphoinositide 3-kinase (PI3K) subunit bound to a regulatory (adaptor) subunit. Additional adaptor proteins may be present. Class III PI3Ks have a substrate specificity restricted to phosphatidylinositol (PI).

Identifier: GO:0035032
Synonyms: class III PI3K complex; phosphoinositide 3-kinase complex, class III
Parent terms: is a phosphatidylinositol 3-kinase complex
Child terms with annotated genes: phosphatidylinositol 3-kinase complex, class III, type I (4); phosphatidylinositol 3-kinase complex, class III, type II (5)
Aspect: cellular component
Evidence codes: IBA biological aspect of ancestor; IEA electronic annotation

Genes annotated directly (2):
- ATG14 (autophagy related 14): part of, IBA; IEA
- NRBF2 (nuclear receptor binding factor 2): colocalizes with, IEA

Genes annotated directly: part of, IEA (5):
- PIK3C3 (phosphatidylinositol 3-kinase catalytic subunit type 3)
- PIK3R4 (phosphoinositide-3-kinase regulatory subunit 4)
- RB1CC1 (RB1 inducible coiled-coil 1)
- ULK1 (unc-51 like autophagy activating kinase 1)
- UVRAG (UV radiation resistance associated)

Further genes annotated to more specific terms (2):
- BECN1 (beclin 1)
- BECN2 (beclin 2)
